Organism: Homo sapiens
Source: Human Phenotype Ontology gene annotations

Genes with this phenotype in their diseases (9):
- KDM5A (lysine demethylase 5A): El Hayek-Chahrour neurodevelopmental disorder (OMIM:620820, 1/5)
- MAGEL2 (MAGE family member L2): Prader-Willi syndrome due to paternal deletion of 15q11q13 type 2 (ORPHA:177904, frequent); Prader-Willi syndrome due to paternal deletion of 15q11q13 type 1 (ORPHA:177901, frequent); Prader-Willi syndrome due to maternal uniparental disomy of chromosome 15 (ORPHA:98754, frequent)
- NDN (necdin, MAGE family member): Prader-Willi syndrome due to paternal deletion of 15q11q13 type 2 (ORPHA:177904, frequent); Prader-Willi syndrome due to paternal deletion of 15q11q13 type 1 (ORPHA:177901, frequent); Prader-Willi syndrome due to maternal uniparental disomy of chromosome 15 (ORPHA:98754, frequent)
- OCA2 (OCA2 melanosomal transmembrane protein): Prader-Willi syndrome due to paternal deletion of 15q11q13 type 2 (ORPHA:177904, frequent); Prader-Willi syndrome due to paternal deletion of 15q11q13 type 1 (ORPHA:177901, frequent); Prader-Willi syndrome due to maternal uniparental disomy of chromosome 15 (ORPHA:98754, frequent)
- SACS (sacsin molecular chaperone): Autosomal recessive spastic ataxia of Charlevoix-Saguenay (ORPHA:98, frequent)
- SCYL2 (SCY1 like pseudokinase 2): arthrogryposis multiplex congenita 4, neurogenic, with agenesis of the corpus callosum (OMIM:618766, 3/5)
- SNRPN (small nuclear ribonucleoprotein polypeptide N): Prader-Willi syndrome due to paternal deletion of 15q11q13 type 2 (ORPHA:177904, frequent); Prader-Willi syndrome due to paternal deletion of 15q11q13 type 1 (ORPHA:177901, frequent); Prader-Willi syndrome due to maternal uniparental disomy of chromosome 15 (ORPHA:98754, frequent)
- STUB1 (STIP1 homology and U-box containing protein 1): Autosomal recessive cerebellar ataxia due to STUB1 deficiency (ORPHA:412057, occasional)
- TMEM147 (transmembrane protein 147): neurodevelopmental disorder with facial dysmorphism, absent language, and pseudo-pelger-huet anomaly (OMIM:620075, 2/18)

Phenotype: Parietal cortical atrophy
Atrophy of the parietal cortex.
Identifier: HP:0012104
Parent terms: is a Cerebral cortical atrophy
